Organism: Rattus norvegicus
Source: Alliance of Genome Resources disease annotations
Evidence codes: IEA electronic annotation

Associated genes (1):
- mt-Atp6 (ATP synthase 6, mitochondrial): implicated via orthology, IEA based on ATP6 (Sce)

Disease: Leber hereditary optic neuropathy and dystonia
A Leber plus disease characterized by Leber hereditary optic neuropathy and dystonia that has material basis in mutation in the mitochondrial genes MTND6, MTND4, MTND1 or MTND3 that make up the mitochondrial complex I.
Identifier: DOID:0111755
Synonyms: familial dystonia with visual failure and striatal lucencies; LDYT; Leber Hereditary Optic Neuropathy With Dystonia; Leber optic atrophy with dystonia; Marsden Syndrome
Parent terms: is a Leber plus disease; is a dystonia
